# regulation of defense response to virus by host

Organism: Homo sapiens
Source: miEAA, miRPathDB GO Biological process mature

microRNAs (1):
hsa-miR-3658
